epidermolysis bullosa simplex
Homo sapiens, Rat Genome Database disease ontology annotations

An epidermolysis bullosa that is characterized by recurrent blistering at the level of the epidermis secondary to minor trauma, which can cause limited wounds, dehydration, electrolyte abnormalities, severe infection, among other issues, and has material basis in mutation in the KRT5, KRT14, or PLEC genes, which encode keratin and plectin proteins that provide resilience in skin.

Identifier: DOID:4644
Synonyms: Epidermolysis Bullosa Simplex, Cockayne Touraine Type
Parent terms: is a epidermolysis bullosa
Child terms with annotated genes: generalized severe epidermolysis bullosa simplex 1A (5); epidermolysis bullosa simplex 5A Ogna type (1); epidermolysis bullosa simplex 1C (3); generalized intermediate epidermolysis bullosa simplex 1B (3); epidermolysis bullosa simplex with muscular dystrophy (3); epidermolysis bullosa simplex 2F with mottled pigmentation (1); Generalized Epidermolysis Bullosa Simplex 2D (1); Epidermolysis Bullosa Simplex 3, Localized or Generalized Intermediate, with BP230 Deficiency (1); Epidermolysis Bullosa Simplex 5D with Nail Dystrophy (6); Localized Epidermolysis Bullosa Simplex 2C (1); Generalized Severe Epidermolysis Bullosa Simplex 2A (1); Epidermolysis Bullosa Simplex 5C with Pyloric Atresia (1); Generalized Epidermolysis Bullosa Simplex 2B (1); Epidermolysis Bullosa Simplex 7, with Nephropathy and Deafness (1); Generalized Epidermolysis Bullosa Simplex 6 with Scarring and Hair Loss (1); Generalized Epidermolysis Bullosa Simplex 1D (3); Epidermolysis Bullosa Simplex 2E with Migratory Circinate Erythema (1); Epidermolysis Bullosa Simplex 4, Localized or Generalized Intermediate, Autosomal Recessive (1)
Evidence codes: EXP inferred from experiment; IAGP association of genotype and phenotype; IEP expression pattern; ISS sequence or structural similarity

Genes annotated directly (4):
- KRT14 (keratin 14): EXP from CTD; IAGP from ClinVar PMID:10583131; IAGP from ClinVar PMID:11710919; 5 more | susceptibility, IAGP PMID:1717157
- KRT5 (keratin 5): EXP from CTD; IAGP from ClinVar; IAGP from ClinVar PMID:1049409; 13 more | susceptibility, IAGP PMID:1372711
- MMP9 (matrix metallopeptidase 9): IEP PMID:23894602
- PLEC (plectin): IAGP from ClinVar PMID:11851880; IAGP from ClinVar PMID:23289980; IAGP from ClinVar PMID:25741868; 1 more

Further genes annotated to more specific terms (14):
DST, GPR33, COL7A1, RP1L1, EXPH5, KLHL24, CD151, LOC130001338, ITGB4, CATSPERQ, PARP10, BCLAF1, COL17A1, DCUN1D2
